Disease: nephronophthisis 13
Species: Caenorhabditis elegans
Database: Alliance of Genome Resources disease annotations
Description: A nephronophthisis that has material basis in homozygous or compound heterozygous mutation in the WDR19 gene on chromosome 4p14.
Identifier: DOID:0111121
Synonyms: NPHP13
Parent terms: is a nephronophthisis
Evidence codes: IEA electronic annotation

Associated genes (1):
- dyf-2 (WD repeat-containing protein dyf-2): implicated via orthology, IEA based on WDR19 (Hsa)
